# neuronal ceroid lipofuscinosis 3

Organism: Rattus norvegicus
Source: Rat Genome Database disease ontology annotations
Evidence codes: ISO sequence orthology; ISS sequence or structural similarity

A neuronal ceroid lipofuscinosis that is characterized by juvenile-onset of progressive dementia, seizures, and progressive visual failure and an ultrastructural pattern of lipopigment with a 'fingerprint' profile and has material basis in homozygous or compound heterozygous mutation in the CLN3 gene on chromosome 16p11.

Genes annotated directly (4):
- Cln3 (CLN3 lysosomal/endosomal transmembrane protein, battenin): ISO from OMIM; ISO from ClinVar PMID:10749980; ISS from MouseDO
- Ppt1 (palmitoyl-protein thioesterase 1): ISS from MouseDO
- Clcn3 (Cl-/H+ antiporter 3): ISS from MouseDO
- Clcn6 (Cl-/H+ antiporter 6): ISS from MouseDO

Identifier: DOID:0110731
Synonyms: Batten disease; Batten Spielmeyer Vogt disease; CLN3; CLN3-RELATED DISORDER; CLN3-related neuronal ceroid lipofuscinoses; CLN3-related neuronal ceroid lipofuscinosis
Parent terms: is a autosomal recessive disease; is a neuronal ceroid lipofuscinosis
